Medium-chain acyl-coenzyme A dehydrogenase deficiency
Homo sapiens, DisGeNET, all sources

UMLS: C0220710
Class: Disease or Syndrome

Score 0.3 or more (1):
ACADM

Score below 0.1, mostly text-mined (14):
- CDH15 (cadherin 15)
- ACADS (acyl-CoA dehydrogenase short chain)
- ARSA (arylsulfatase A)
- TSPO (translocator protein)
- CPT1A (carnitine palmitoyltransferase 1A)
- CPT1B (carnitine palmitoyltransferase 1B)
- CPT2 (carnitine palmitoyltransferase 2)
- KIT (KIT proto-oncogene, receptor tyrosine kinase)
- NPHS1 (NPHS1 adhesion molecule, nephrin)
- SOCS6 (suppressor of cytokine signaling 6)
- PART1 (prostate androgen-regulated transcript 1)
- SLC17A5 (solute carrier family 17 member 5)
- CHPT1 (choline phosphotransferase 1)
- CHKB-CPT1B (CHKB-CPT1B readthrough (NMD candidate))
